Cerivastatin Action Pathway
Homo sapiens, PathWhiz, Enrichment Map gene sets

Identifier: PW000271

Genes (21):
- ACAT2 (acetyl-CoA acetyltransferase 2)
- CYP51A1 (cytochrome P450 family 51 subfamily A member 1)
- DHCR24 (24-dehydrocholesterol reductase)
- EBP (EBP cholestenol delta-isomerase)
- FDFT1 (farnesyl-diphosphate farnesyltransferase 1)
- FDPS (farnesyl diphosphate synthase)
- GGPS1 (geranylgeranyl diphosphate synthase 1)
- HMGCR (3-hydroxy-3-methylglutaryl-CoA reductase)
- HSD17B7 (hydroxysteroid 17-beta dehydrogenase 7)
- IDI1 (isopentenyl-diphosphate delta isomerase 1)
- LIPA (lipase A, lysosomal acid type)
- LSS (lanosterol synthase)
- MSMO1 (methylsterol monooxygenase 1)
- MVD (mevalonate diphosphate decarboxylase)
- MVK (mevalonate kinase)
- NSDHL (NAD(P) dependent 3-beta-hydroxysteroid dehydrogenase NSDHL)
- PMVK (phosphomevalonate kinase)
- SC5D (sterol-C5-desaturase)
- SOAT1 (sterol O-acyltransferase 1)
- SQLE (squalene epoxidase)
- TM7SF2 (transmembrane 7 superfamily member 2)
